# Akt3/AKT3

Organism: Homo sapiens
Source: PTMsigDB
Category: kinase substrate sites curated by PhosphoSitePlus

Substrates and sites (12):
- AGO2 (argonaute RISC catalytic component 2): S387
- ADAR (adenosine deaminase RNA specific): T1033
- NF2 (NF2, moesin-ezrin-radixin like (MERLIN) tumor suppressor): S10
- IRF3 (interferon regulatory factor 3): S385
- ADARB1 (adenosine deaminase RNA specific B1): T553
- TBX3 (T-box transcription factor 3): S719
- BRAF (B-Raf proto-oncogene, serine/threonine kinase): S365; S429
- EMSY (EMSY transcriptional repressor, BRCA2 interacting): T207; S209
- NCF1 (neutrophil cytosolic factor 1): S304; S328
- CYCS (cytochrome c, somatic): Y47
- HSF1 (heat shock transcription factor 1): S230
- IWS1 (interacts with SUPT6H, CTD assembly factor 1): T721; S720
